Organism: Homo sapiens
Source: Enrichr library Rummagene transcription factors
Set type: gene sets mined from supplementary tables of open-access papers
Resource: https://rummagene.com/

Genes (47):
SSX4B, PDE2A, PRKG1, CYB5R4, PLD2, SSX8P, SOX12, ELL3, NDC1, H3-3A, SSX4, ZFAND5, TRIP13, ATPAF1, ARRB2, ZC3H18, SSX1, SSX2B, MDM4, COG1, HPR, DRG2, SLC26A8, ZBTB18, SSX9P,
DUSP12, CEP68, CLRN3, PAQR7, NUP210, ARHGEF5, LAT, GGCT, HP, H3-5, SSX3, MAGEC2, PIP4K2A, JAML, SSX7, SSX5, MAN1A2, SSX2, P2RX7, SERPINB5, TMEM259, SSX6P

Gene list: PMC3470785-NIHMS377161-supplement-3.pdf-579-CREB3L3 CREB3L3
Study: PMC3470785
